blood coagulation, intrinsic pathway
Homo sapiens, Harmonizome dataset GO Biological Process Annotations 2025

A protein activation cascade that contributes to blood coagulation and consists of the interactions among high molecular weight kininogen, prekallikrein, and factor XII that lead to the activation of clotting factor X. (Gene Ontology, GO_0007597)

Link: http://amigo.geneontology.org/amigo/term/GO:0007597
Set type: biological process
Association: gene-biological process associations from curated gene annotations
Measurement: association by literature curation

Genes (8):
APOH, F12, F8, FLNA, GP1BA, GP1BB, GP5, GP9
